GO term: galactoglucomannan metabolic process
Species: Arabidopsis thaliana
Database: Gene Ontology annotations
Description: The chemical reactions and pathways involving galactoglucomannan, a polysaccharide composed of D-glucose, D-galactose and D-mannose. The mannose units form the backbone structure (a linear main chain) decorated with a mixture of D-glucose and D-galactose side-units.
Identifier: GO:0010392
Parent terms: is a substituted mannan metabolic process
Aspect: biological process
Evidence codes: IMP mutant phenotype

Genes annotated directly (1):
- AT2G22900 (Galactosyl transferase GMA12/MNN10 family protein): acts upstream of or within, IMP PMID:26220953
